postsynaptic density
Homo sapiens, Harmonizome dataset GO Cellular Component Annotations 2015

The postsynaptic density is a region that lies adjacent to the cytoplasmic face of the postsynaptic membrane at excitatory synapse. It forms a disc that consists of a range of proteins with different functions, some of which contact the cytoplasmic domains of ion channels in the postsynaptic membrane. The proteins making up the disc include receptors, and structural proteins linked to the actin cytoskeleton. They also include signalling machinery, such as protein kinases and phosphatases. The postsynaptic density may be part of a neuron or a muscle cell or a glial cell. (Gene Ontology, GO_0014069)

Link: http://amigo.geneontology.org/amigo/term/GO:0014069
Set type: cellular component

Genes (130):
LRP8, HOMER3, DLGAP3, ADORA1, RAB8A, CACNG5, KLHL17, CDK5, AXIN2, DLG4, LIN7A, PCLO, DTNBP1, STRN, DNM2, EPHA4, LRP4, SHANK1, SRCIN1, CDK5R1, ARC, GRIN1, EPS8, SRGAP2, MAGI2,
AXIN1, GRIA1, MINK1, NETO2, DISC1, GRIN2A, LZTS1, CRIPT, SH2D5, GRIN3A, DRD2, CACNA1C, MPDZ, CAMK2N1, CHRNA3, P2RY1, MIB1, ALS2, DLG2, GRM1, IFNGR1, LRRC7, SHANK3, PTK2B, PSD3,
ARHGAP32, SHARPIN, GRM5, NSF, NTRK2, ARRB2, ADAM10, NLGN1, P2RX6, SEMA4C, CHRM1, PTCH1, BCR, NEURL1, GRIN2B, NSMF, LIN7C, DLGAP1, LZTS3, ABI1, DNM3, CACNG8, ARF1, FBXO45, MTMR2,
CPEB1, RUSC1, PKP4, GRIK2, GPER1, CPEB4, CABP1, ITPR1, BSN, SRC, DAB1, SHANK2, NLGN4X, SYNDIG1, ACTB, SYNPO, P2RX4, GRM3, SOS1, HOMER2, YWHAZ, CNIH2, LYN, DLG3, ANKS1B,
NGFR, SORCS3, DBNL, DLGAP2, DLG1, GOPC, MAP1B, GAP43, NLGN4Y, RGS14, TANC1, GRIK1, PICK1, LRFN1, SIPA1L1, PLCB4, SPOCK1, MAPK8IP2, P2RX2, LIN7B, PJA2, ITGA8, HOMER1, PDLIM5, GRIK5,
FYN, NCS1, GRIN2C, NETO1, ADD1
